GO term: regulation of protein kinase activity
Species: Rattus norvegicus
Database: Gene Ontology annotations
Description: Any process that modulates the frequency, rate or extent of protein kinase activity.
Identifier: GO:0045859
Parent terms: is a regulation of protein phosphorylation; is a regulation of kinase activity
Child terms with annotated genes: negative regulation of protein kinase activity (21); positive regulation of protein kinase activity (35); regulation of protein tyrosine kinase activity (4); regulation of protein serine/threonine kinase activity (24)
Aspect: biological process
Evidence codes: ISS sequence or structural similarity

Genes annotated directly (2):
- Fgr (FGR proto-oncogene, Src family tyrosine kinase): involved in, ISS
- Nherf1 (NHERF family PDZ scaffold protein 1): involved in, ISS

Further genes annotated to more specific terms (54):
- Adarb1 (adenosine deaminase, RNA-specific, B1)
- Adcy8 (adenylate cyclase 8)
- Adcyap1 (adenylate cyclase activating polypeptide 1)
- Akap13 (A-kinase anchoring protein 13)
- Als2 (alsin Rho guanine nucleotide exchange factor ALS2)
- Apc (APC regulator of WNT signaling pathway)
- C1qtnf9 (C1q and TNF related 9)
- Cacul1 (CDK2-associated, cullin domain 1)
- Cdk12 (cyclin-dependent kinase 12)
- Cdk5rap1 (CDK5RAP1 mitochondrial tRNA methylthiotransferase)
- Cdk5rap3 (CDK5 regulatory subunit associated protein 3)
- Ceacam1 (CEA cell adhesion molecule 1)
- Chp1 (calcineurin-like EF-hand protein 1)
- Cib1 (calcium and integrin binding 1)
- Dnaja1 (DnaJ heat shock protein family (Hsp40) member A1)
- Ereg (epiregulin)
- Errfi1 (ERBB receptor feedback inhibitor 1)
- Fgd4 (FYVE, RhoGEF and PH domain containing 4)
- Fgf1 (fibroblast growth factor 1)
- Gas6 (growth arrest specific 6)
- Gskip (GSK3B interacting protein)
- Hmga2 (high mobility group AT-hook 2)
- Jak2 (Janus kinase 2)
- Jtb (jumping translocation breakpoint)
- Lep (leptin)
- Lyn (LYN proto-oncogene, Src family tyrosine kinase)
- Map3k7 (mitogen activated protein kinase kinase kinase 7)
- Mapk8ip1 (mitogen-activated protein kinase 8 interacting protein 1)
- Mt3 (metallothionein 3)
- Nrg1 (neuregulin 1)
- Pdcd10 (programmed cell death 10)
- Pdcd4 (programmed cell death 4)
- Pdgfb (platelet derived growth factor subunit B)
- Pdgfrb (platelet derived growth factor receptor beta)
- Ppia (peptidylprolyl isomerase A)
- Ppial4d (peptidylprolyl isomerase A (cyclophilin A)-like 4D)
- Psmd10 (proteasome 26S subunit, non-ATPase 10)
- Ptk2b (protein tyrosine kinase 2 beta)
- Ptprc (protein tyrosine phosphatase, receptor type, C)
- Rap1a (RAP1A, member of RAS oncogene family)
- Rap2b (RAP2B, member of RAS oncogene family)
- Rapgef2 (Rap guanine nucleotide exchange factor 2)
- Rb1 (RB transcriptional corepressor 1)
- Reln (reelin)
- Rgs14 (regulator of G-protein signaling 14)
- Rhoa (ras homolog family member A)
- Spdya (speedy/RINGO cell cycle regulator family member A)
- Srcin1 (SRC kinase signaling inhibitor 1)
- Stk11 (serine/threonine kinase 11)
- Strada (STE20 related adaptor alpha)
- Tab2 (TGF-beta activated kinase 1/MAP3K7 binding protein 2)
- Thy1 (Thy-1 cell surface antigen)
- Trib3 (tribbles pseudokinase 3)
- Zgpat (zinc finger CCCH-type and G-patch domain containing)
